Gene list: PMC6831453 F1
Species: Homo sapiens
Database: Enrichr library PFOCR Pathways 2023
Study: PMC6831453
Set type: genes read from a pathway figure of a published paper
Resource: https://pfocr.wikipathways.org/

Genes (23):
CXCL12 TLR8 AHR CCL12 CD80 CCR2 TLR9 TLR4 CCL2 CXCL1 HMGB1 CTLA4 CXCR1 CD4 TLR3 TLR7 CD28 ARG1 CCR5 TDO2 CXCR4 CD86 MTOR
